canonical Wnt signaling pathway involved in metanephric kidney development
Homo sapiens, miEAA, miRPathDB GO Biological process mature

microRNAs (1):
- hsa-miR-132-3p
